PMC1599906__F3
Homo sapiens, Harmonizome dataset PFOCR Pathway Figure Associations 2023

TGFB signaling pathway (Pathway Figure Optical Character Recognition, )

Study: PMC1599906
Link: https://pfocr.wikipathways.org/figures/PMC1599906__F3.html
Set type: pathway

Genes (14):
BMP4, HDAC1, BMP7, SMAD2, BMP2, SMAD4, SMAD7, SMAD6, TF, SMAD5, NODAL, GRB2, SMAD1, SMAD3
